GO term: voltage-gated monoatomic ion channel activity
Species: Rattus norvegicus
Database: Gene Ontology annotations
Description: Enables the transmembrane transfer of an ion by a voltage-gated channel. An ion is an atom or group of atoms carrying an electric charge by virtue of having gained or lost one or more electrons. A voltage-gated channel is a channel whose open state is dependent on the voltage across the membrane in which it is embedded.
Identifier: GO:0005244
Synonyms: voltage gated ion channel activity; voltage-dependent ion channel activity
Parent terms: is a monoatomic ion channel activity; is a voltage-gated channel activity
Child terms with annotated genes: NMDA glutamate receptor activity (7); voltage-gated monoatomic anion channel activity (19); voltage-gated monoatomic cation channel activity (145); voltage-gated monoatomic ion channel activity involved in regulation of presynaptic membrane potential (17); voltage-gated monoatomic ion channel activity involved in regulation of postsynaptic membrane potential (5)
Aspect: molecular function
Evidence codes: IBA biological aspect of ancestor; IDA direct assay; IEA electronic annotation; ISO sequence orthology; ISS sequence or structural similarity

Genes annotated directly (9):
- Clcnka (chloride voltage-gated channel Ka): enables, IDA PMID:16849430
- Clcn3 (Cl-/H+ antiporter 3): enables, IDA PMID:10915634
- Vdac1 (voltage-dependent anion channel 1): enables, ISS (has input chloride; has input potassium(1+)); ISO
- Tmem37 (transmembrane protein 37): enables, IEA
- Vdac2 (voltage-dependent anion channel 2): enables, ISS (has input chloride; has input potassium(1+)); ISO
- Cacna1h (calcium voltage-gated channel subunit alpha1 H): enables, ISO
- Ano6 (anoctamin 6): enables, IBA; IEA; ISO
- P2rx5 (purinergic receptor P2X 5): enables, IDA PMID:12237343
- Vdac3 (voltage-dependent anion channel 3): enables, ISO

Genes annotated directly: enables, IEA; ISO (4):
Calhm1, Calhm3, Kcnq2, Kcnq3

Shown not to apply (1):
- Kcnk15 (potassium two pore domain channel subfamily K member 15): enables, ISO

Further genes annotated to more specific terms (162):
Grin1, Kcnh8, Cacng1, Kcnk9, Clcn6, Kcnj12, Kcne3, Kcna2, Kcng1, Kcnb1, Kcna3, Kcna4, Cacnb1, Kcnt2, Kcnk3, Kcnn1, Hcn2, Kcnv2, Abcc9, Kcnh1, Catsper3, Clic1, Kcna5, Grin2a, Kcnh6,
Kcne2, Grin2b, Cacna1e, Kcnip2, Kcnq5, Cacna1f, Cachd1, Kcnk13, Kcnd3, Clcn5, Htr1b, Ryr1, Kcnk16, Kcnab2, Cacnb4, Kcnj14, Kcnj2, Kcnj11, Kcnq4, Kcnk12, Kcnab1, Kcnd2, Kcnmb4, Kcne5, Kcns3,
Kcnj13, Cacng2, Kcns1, Kcnk10, Kcnj15, Kcna6, Kcnn2, Kcnc2, Catsper1, Kcnd1, Oprm1, Kcne4, Kcnj6, Kcna10, Tmem87a, Scn1a, Kcng2, Lrrc55, Kcnh4, Kcnk4, Clcn2, Kcnj8, Scn2b, Kcns2, Kcnk7,
Grin3a, Clcn1, Catsper2, Cacng3, Gphra, Tmc1, Kcnma1, Kcnt1, Tpcn2, Ncs1, Kcnn3, Cacng4, Cacna1i, Cacng5, Kcnj4, Kcnk1, Cacna1g, Scn10a, Cacna1c, Hcn4, Catsper4, Kcnn4, Lrrc26, Kcnq1, Kcnj10,
Kcnf1, Tmem43, Ano1, Grm7, Cacng8, Cacna2d2, Kcnh7, Tmc4, Lrg1, Cacna2d4, Cnga2, Rimbp2, Kcnc1, Cacna1d, Cacna2d3, Cacnb2, Kcna7, Hcn3, Cacna1a, Grin3b, Kcnc3, Cacna1b, AABR07051831.1, Hvcn1, Scn2a,
Clcn4, Tmc2, Kcnk2, Kcnj3, Kcnk6, Kcnb2, Kcng3, Kcnk5, Grin2d, Trpa1, Hcn1, Kcnc4, Kcne1, Kcnj16, Kcnab3, Kcnj5, Grin2c, Slc17a3, Kcnk18, Snap25, Kcnh3, Tmem109, Kcna1, Cacna2d1, Kcnj1,
Tspoap1, Lrrc38, Cacna1s, Lrrc52, Clcnkb, Cacnb3, Kcnj9, Kcng4, Kcnv1, Cacng7, Kcnh5, Kcnh2
